Organism: Homo sapiens
Source: HGNC gene groups

Members (4):
ATXN3L ATXN3 JOSD2 JOSD1

Gene group: MJD deubiquinating enzymes
References: PMID:32982735, PMID:37008788.
Identifier: HGNC group 997
Parent terms: subgroup of Deubiquinating enzymes
